GO term: peptidyl-proline dioxygenase activity
Species: Macaca mulatta
Database: Gene Ontology annotations
Description: Catalysis of the reaction: peptidyl L-proline + 2-oxoglutarate + O2 = peptidyl hydroxy-L-proline + succinate + CO2.
Identifier: GO:0031543
Parent terms: is a 2-oxoglutarate-dependent dioxygenase activity; is a catalytic activity, acting on a protein
Child terms with annotated genes: procollagen-proline dioxygenase activity (7); peptidyl-proline 3-dioxygenase activity (4); peptidyl-proline 4-dioxygenase activity (8)
Aspect: molecular function
Evidence codes: IBA biological aspect of ancestor; IEA electronic annotation

Genes annotated directly (1):
- OGFOD1 (2-oxoglutarate and iron dependent oxygenase domain containing 1): enables, IEA; IBA

Further genes annotated to more specific terms (11):
- EGLN1 (egl-9 family hypoxia inducible factor 1)
- EGLN2 (egl-9 family hypoxia inducible factor 2)
- EGLN3 (egl-9 family hypoxia inducible factor 3)
- P3H1 (prolyl 3-hydroxylase 1)
- P3H2 (prolyl 3-hydroxylase 2)
- P3H3 (prolyl 3-hydroxylase 3)
- P4HA1 (prolyl 4-hydroxylase subunit alpha 1)
- P4HA2 (prolyl 4-hydroxylase subunit alpha 2)
- P4HA3 (prolyl 4-hydroxylase subunit alpha 3)
- P4HB (prolyl 4-hydroxylase subunit beta)
- P4HTM (prolyl 4-hydroxylase, transmembrane)
